ZSCAN12 (zinc finger and SCAN domain containing 12)
Homo sapiens, ChEA3 tissue library, fibroblast

Content: genes co-expressed with the factor in samples of this tissue

Co-expressed genes (300):
ZFP14, BDH1, SPN, SSX9P, RP11-344N17.15, RP11-344N17.3, RNASE2, RNASE3, RP11-613H2.3, OR13C6P, C5AR2, ZNF850, CCDC122, HMGB3P23, RP11-316M21.9, ZNF713, ZSCAN25, FAM227A, LA16C-431H6.6, ZNF8, NIBAN3, HINFP, RP11-849F2.7, ZNF876P, CA5A,
GEMIN6, FRRS1L, SERPINA10, KLRD1, ZNF684, BCO1, RPL29P24, TRMT10B, C2orf81, OR2S1P, AUNIP, SNX6P1, ADA2, MAST1, SLC60A1, RP11-44D5.1, PCDH11Y, LILRA2, ZNF766, SCIMP, FAM153CP, ACBD7, RP11-8L18.3, SPIRE2, DOCK8-AS1,
ACOT11, CLNK, PDE6A, NMNAT1, RPS6KA5, CTD-2192J16.17, AC003005.4, ZBTB3, CTC-512J12.6, KCNG4, COL9A1, LRRD1, UNGP1, INPP5B, PLEKHD1, PAAF1, MTO1, RP11-809N15.3, INTU, PADI4, LRCH3, SLC25A30, PCDHA9, OCLN, KCNB1,
ZNF445, PDE1B, GLB1L3, ZNF264, TMEM116, OLAH, PTGR2, FHIT, ZNF814, SNX5, SH2D3A, ZNF431, CCDC125, FAM221A, TIMM23B, SUN3, SVOP, TPMTP3, ZNF670-ZNF695, ZNF587, ZNF843, RP11-339B9.1, IL12RB1, SLC4A8, RP11-451F20.1,
HAMP, BRCA1, NPAP1P2, ZNF486, PTP4A2P1, CIITA, FGF13, ZNF101, IZUMO2, CEACAM8, AARD, RPP14, ZNF621, HELB, GSDMA, AGO3, LRRC36, TMC7, ZNF519, ATAD5, IRGQ, TMPRSS11BNL, ANKLE1, CEP135, CTA-714B7.4,
TMEM145, IRAK1BP1, KANSL1, KCNN3, RP11-58E21.1, IKZF3, NOS1, L3MBTL4, PCDH11X, GREB1, ZNF487, ZNF280D, LRRC49, BTNL9, SLC25A41, DNAJC22, AKAP5, PTCHD1, MYL10, TASOR, PNISR, RP11-307A17.2, BRD8, AC005154.7, HYCC2,
ZRANB3, DNAAF10, DUTP2, RP11-203F10.6, ZNF788P, SLFN12L, MAPRE1P3, ZNF543, FADS6, GPR82, MPV17L, ZKSCAN1, RP11-153M7.3, PTGES3L, AC073065.3, RNF125, CD38, IZUMO1, STK33, ZNF829, RPL7L1P3, ZNF169, APOBEC3A, KLB, WHAMMP3,
DAND5, MEFV, ZNF141, ZNF765, SLAMF6, ZNF793, ASB18, DNAAF1, XPNPEP3, RPAIN, L2HGDH, KIR3DX1, NOPCHAP1, AGBL1, ZNF490, FAM228B, ACACB, CCDC30, RHBG, CLEC7A, N4BP2L2, SPDYE2, CYSLTR1, CTC-539A10.7, HSPD1P6,
RP11-176H8.1, ZNF562, MYLK3, GYG2P1, ZNF587B, CASP10, PRRG4, ZNF43, RP11-209M4.1, KCNE3, EXOSC2, OPRD1, SLC9A4, ELOVL7, TIGD1, KLHL26, SYTL1, GNG4, SMG1P1, NOS2P3, C12orf76, GNAI3, CTD-2090I13.3, ABHD18, CDC20B,
ARHGAP28, RP11-586D19.1, NAIP, LBHD1, UPB1, SFXN2, MTND5P26, NAP1L6P, ELAVL2, ZNF207, GIMAP2, RP11-648O15.1, SPIB, RCL1, ADGRD2, EFCAB5, SYK, TEX13D, HEATR4, SCAND2P, SEC14L6, RP11-428G5.7, ATP1B4, KCNK3, MYO18A,
ZNF714, CFAP69, ATP5MF, LRIG2, ZNF506, RHEX, ZYG11A, RP11-23E10.4, NME6, XKR9, ARHGEF15, SCN11A, KYNU, PLEKHM1P1, ZNF382, RDH13, UTP6, LAX1, DCAF16, GALNT9, CTDSPL2, GOLGA8R, CTD-2521M24.4, TEX56P, CCDC144CP,
RP4-800G7.3, GUSBP2, ZBP1, LHFPL5, PPEF1, SLC35G5, XRCC2, ABHD1, MRPL48, RP11-208P4.1, SLC52A1, ASRGL1, RP11-644F5.10, PHLPP2, IGSF6, GOSR1, TAF8, SYT17, RNFT2, RP11-820K3.3, CCDC198, EYS, HES2, CTD-2554C21.2, VAV1
